GO term: diphosphoinositol polyphosphate catabolic process
Species: Danio rerio
Database: Gene Ontology annotations
Description: The chemical reactions and pathways resulting in the breakdown of a diphosphoinositol polyphosphate, 1,2,3,4,5,6-cyclohexanehexol with one or more diphosphate groups and multiple monophosphate groups attached.
Identifier: GO:0071544
Synonyms: diphosphoinositol polyphosphate breakdown; diphosphoinositol polyphosphate catabolism; diphosphoinositol polyphosphate degradation
Parent terms: is a diphosphoinositol polyphosphate metabolic process; is a inositol phosphate catabolic process
Aspect: biological process
Evidence codes: IBA biological aspect of ancestor

Genes annotated directly (2):
- nudt3b (nudix (nucleoside diphosphate linked moiety X)-type motif 3b): involved in, IBA
- nudt4a (nudix (nucleoside diphosphate linked moiety X)-type motif 4a): involved in, IBA
